# positive regulation of mRNA catabolic process

Organism: Homo sapiens
Source: Harmonizome dataset GO Biological Process Annotations 2025
Set type: biological process
Association: gene-biological process associations from curated gene annotations
Measurement: association by literature curation

Any process that increases the rate, frequency, or extent of a mRNA catabolic process, the chemical reactions and pathways resulting in the breakdown of RNA, ribonucleic acid, one of the two main type of nucleic acid, consisting of a long, unbranched macromolecule formed from ribonucleotides joined in 3',5'-phosphodiester linkage. (Gene Ontology, GO_0061014)

Genes (48):
- ROCK2 (Rho associated coiled-coil containing protein kinase 2)
- DHX36 (DEAH-box helicase 36)
- CPEB3 (cytoplasmic polyadenylation element binding protein 3)
- METTL3 (methyltransferase 3, N6-adenosine-methyltransferase complex catalytic subunit)
- POLR2G (RNA polymerase II subunit G)
- METTL16 (methyltransferase 16, RNA N6-adenosine)
- QKI (QKI, KH domain containing RNA binding)
- CELF1 (CUGBP Elav-like family member 1)
- ZC3HAV1 (zinc finger CCCH-type containing, antiviral 1)
- TNRC6C (trinucleotide repeat containing adaptor 6C)
- PUM1 (pumilio RNA binding family member 1)
- PNPT1 (polyribonucleotide nucleotidyltransferase 1)
- ZFP36L2 (ZFP36 like 2 zinc finger CCCH-type)
- CNOT7 (CCR4-NOT transcription complex subunit 7)
- TTC5 (tetratricopeptide repeat domain 5)
- GTPBP1 (GTP binding protein 1)
- ZFP36L1 (ZFP36 like 1 zinc finger CCCH-type)
- CNOT8 (CCR4-NOT transcription complex subunit 8)
- MEX3D (mex-3 RNA binding family member D)
- TNRC6A (trinucleotide repeat containing adaptor 6A)
- UPF1 (UPF1 RNA helicase and ATPase)
- TOB1 (transducer of ERBB2, 1)
- YTHDF2 (YTH N6-methyladenosine RNA binding protein F2)
- ZFP36 (ZFP36 zinc finger CCCH-type)
- NANOS2 (nanos C2HC-type zinc finger 2)
- MOV10 (Mov10 RNA helicase)
- PABPC1 (poly(A) binding protein cytoplasmic 1)
- ROCK1 (Rho associated coiled-coil containing protein kinase 1)
- FXR1 (FMR1 autosomal homolog 1)
- METTL14 (methyltransferase 14, N6-adenosine-methyltransferase non-catalytic subunit)
- YTHDF1 (YTH N6-methyladenosine RNA binding protein F1)
- RIDA (reactive intermediate imine deaminase A)
- AGO2 (argonaute RISC catalytic component 2)
- NANOS1 (nanos C2HC-type zinc finger 1)
- FXR2 (FMR1 autosomal homolog 2)
- TNRC6B (trinucleotide repeat containing adaptor 6B)
- EIF4ENIF1 (eukaryotic translation initiation factor 4E nuclear import factor 1)
- ZC3H12A (zinc finger CCCH-type containing 12A)
- NANOS3 (nanos C2HC-type zinc finger 3)
- KHSRP (KH-type splicing regulatory protein)
- YTHDF3 (YTH N6-methyladenosine RNA binding protein F3)
- GIGYF2 (GRB10 interacting GYF protein 2)
- RBM24 (RNA binding motif protein 24)
- FTO (FTO alpha-ketoglutarate dependent dioxygenase)
- CNOT1 (CCR4-NOT transcription complex subunit 1)
- PRR5L (proline rich 5 like)
- BTG2 (BTG anti-proliferation factor 2)
- ALKBH5 (alkB homolog 5, RNA demethylase)

Link: http://amigo.geneontology.org/amigo/term/GO:0061014
